enzyme-substrate adaptor activity
Homo sapiens, Gene Ontology annotations

An adaptor that brings together an enzyme and its substrate. Adaptors recruit the substrate to its enzyme, thus contributing to substrate selection and specificity.

Identifier: GO:0140767
Parent terms: is a protein-macromolecule adaptor activity
Child terms with annotated genes: protein ADP-ribosyltransferase-substrate adaptor activity (4); ubiquitin-like ligase-substrate adaptor activity (169)
Aspect: molecular function
Evidence codes: EXP inferred from experiment; IBA biological aspect of ancestor; IDA direct assay; IEA electronic annotation; ISS sequence or structural similarity

Genes annotated directly (22):
- A1CF (APOBEC1 complementation factor): enables, IDA (has input SO:0000234) PMID:11871661; IDA (part of cytidine to uridine editing; occurs in nucleus; has input APOBEC1; has input SO:0000234) PMID:24916387; IEA
- ANAPC7 (anaphase promoting complex subunit 7): enables, IDA (has input MKI67) PMID:34942119; IBA
- EME2 (essential meiotic structure-specific endonuclease subunit 2): enables, IDA PMID:35290797
- EPC1 (enhancer of polycomb 1): enables, IDA (has input UniProtKB:Q8CHK4) PMID:28694333
- GFI1 (growth factor independent 1 transcriptional repressor): enables, IDA (has input PRMT1; has input MRE11) PMID:29651020; IDA (has input PRMT1; has input TP53BP1) PMID:29651020
- HSP90AA1 (heat shock protein 90 alpha family class A member 1): enables, EXP PMID:11988487; EXP PMID:12799359; IEA
- LALBA (lactalbumin alpha): enables, EXP PMID:11419947
- MAGI3 (membrane associated guanylate kinase, WW and PDZ domain containing 3): enables, IDA PMID:10748157
- MAPKAP1 (MAPK associated protein 1): enables, IDA (has input PRKCA; part of TORC2 signaling) PMID:21806543; IDA (has input PRKCE; part of TORC2 signaling) PMID:21806543; IDA (has input AKT1; part of TORC2 signaling) PMID:28264193; IDA (has input SGK1; part of TORC2 signaling) PMID:35926713; 2 more
- PABPN1 (poly(A) binding protein nuclear 1): enables, IEA
- PIK3R1 (phosphoinositide-3-kinase regulatory subunit 1): enables, ISS (part of phosphatidylinositol 3-kinase/protein kinase B signal transduction) PMID:1322797
- PPP1R10 (protein phosphatase 1 regulatory subunit 10): enables, IDA PMID:30158517; IDA (has input CDK9; part of positive regulation of transcription elongation by RNA polymerase II) PMID:39603239; IDA (has input NCBP1; part of positive regulation of transcription elongation by RNA polymerase II) PMID:39603239; IDA (has input SUPT6H; part of positive regulation of transcription elongation by RNA polymerase II) PMID:39603239; 5 more
- PPP2R2A (protein phosphatase 2 regulatory subunit Balpha): enables, ISS; IEA
- PPP2R2D (protein phosphatase 2 regulatory subunit Bdelta): enables, ISS; IEA
- QTRT2 (queuine tRNA-ribosyltransferase accessory subunit 2): enables, IDA PMID:34241577
- RBM46 (RNA binding motif protein 46): enables, IEA
- RBM47 (RNA binding motif protein 47): enables, IDA PMID:24916387; IEA
- RICTOR (RPTOR independent companion of MTOR complex 2): enables, IDA (has input AKT1; part of TORC2 signaling) PMID:21343617
- RPTOR (regulatory associated protein of MTOR complex 1): enables, IDA (part of cellular response to nutrient levels; part of TORC1 signaling; has input RPS6KB1; directly positively regulates protein serine/threonine kinase activity) PMID:12150926; IDA (part of TORC1 signaling; directly positively regulates protein serine/threonine kinase activity) PMID:12150926; IDA (has input EIF4EBP1; part of TORC1 complex) PMID:12747827; IDA (has input EIF4EBP1; part of positive regulation of TORC1 signaling) PMID:24403073
- RRAGC (Ras related GTP binding C): enables, IDA (part of positive regulation of TORC1 signaling; has input TFEB; has input MTOR; directly positively regulates protein serine/threonine kinase activity) PMID:32612235; IDA (part of positive regulation of TORC1 signaling; occurs in lysosomal membrane; has input TFE3; has input MTOR; directly positively regulates protein serine/threonine kinase activity) PMID:36608670
- TUT1 (terminal uridylyl transferase 1, U6 snRNA-specific): enables, IDA (has input CPSF1) PMID:21102410
- WDR6 (WD repeat domain 6): enables, IDA PMID:32558197

Genes annotated directly: enables, IBA (7):
CDC23 PRR3 CDC16 CDC50B CDC27 CDC50A ADRM1

Further genes annotated to more specific terms (173):
GAN, KLHL4, FBXL3, FBXL8, SOCS2, SEL1L, CRBN, LRRC58, PEF1, KLHL8, KLHL20, FBXO39, PRAMEF10, RHOBTB2, SKP2, SPSB1, PRAMEF20, IVNS1ABP, KLHL21, PRAMEF33, FBXO48, KEAP1, AMBRA1, FBXO24, PRAMEF4,
SPSB4, CDC20, PRAMEF8, FBXO46, ARMC5, PRAMEF25, HERPUD1, PRAMEF11, NMNAT1, FBXO4, KLHL18, KLHL12, ASB9, KCTD10, FEM1C, KLHDC3, KLHL3, SOCS7, SMAD6, DTX3L, FBXO32, FBXL6, FBXO7, PRAMEF5, KLHL6,
KBTBD6, PRAMEF9, FBXL17, RAB40C, TRIM55, KLHL7, ENC1, PRAMEF2, FBXL2, KBTBD3, DCAF1, APPBP2, KBTBD12, LZTR1, FBXO11, KLHL13, SKP1, KLHL32, FBXW7, FBXL12, KLHL38, FBXO31, RAB40A, KLHL22, KLHL10,
KIF12, PRAMEF22, ASB7, ASB16, KLHDC10, PRAMEF1, KLHL1, VHL, KLHL36, KLHL9, ERCC8, KLHL17, PRAMEF15, BTRC, ARRDC4, KLHL27, LRRC75A, KLHL35, PRAMEF7, PRAMEF18, SH3BGRL, ZSWIM8, PRAMEF27, DCAF13, ARRDC1,
RAB40B, WDR77, PRAMEF13, PRAMEF26, SMAD7, KLHL5, FBXW11, FBXO28, KLHL2, ASB1, PRAMEF17, FBXO22, FBXL21P, FBXO9, FBXO10, KCTD13, FBXW8, NMNAT2, FZR1, KLHL23, PRAMEF14, KBTBD7, KLHDC2, KBTBD2, CCIN,
ASB18, CDK5RAP3, KLHL41, SPSB2, KLHDC1, PRAMEF12, ANKRD9, FBXL4, ASB11, HPF1, KLHL24, KLHL28, FBXO44, KLHL30, KLHL11, DCAF12, RAB40AL, TNFAIP1, SPSB3, KLHL40, PDCD6, Homo sapiens (human) novel transcript, sense intronic to HMGA2, FBXO45, PCMTD1, KBTBD8,
KLHL25, FBXW4, TRPC4AP, AXIN1, ASB15, FBXO38, UBR4, FBXO42, PRAMEF6, PRAME, KCTD17, FEM1A, FBXL19, ZNRD2, PAQR3, FEM1B, KLHL15, DET1, CCNF, FBXO3, KLHL26, KLHL29, PRAMEF19
